Organism: Homo sapiens
Source: ChEA3, GTEx co-expression library
Content: the 300 genes whose expression follows the factor's most closely across GTEx samples

Co-expressed genes (300):
BCL11B, EPHB6, KCTD1, RAPGEFL1, PAK6, EFNA3, NDFIP2, ARHGEF4, WNT7B, ZNF385A, BAIAP2, TINCR, CELSR2, FGFR3, SOX21-AS1, SOX21, ELOVL4, CAPNS2, DSC3, TFAP2A, RAB40C, FOXN1, SPPL3, IL20RB, ARHGAP32,
DLK2, TP63, BNIPL, FBXW7, HRAS, SLC39A2, KLC3, SACK1C, ZNF750, PERP, NECTIN1, PKP1, LRIT2, TMEM254, EPHX3, TRIM29, VAV3, ANKRD35, DLX5, GJB3, NECTIN4, CERS3, JUP, KCNK7, POU2F3,
GJB5, CTNNBIP1, LYPD5, ADGRF4, FBXO27, TFAP2C, RDH12, TUFT1, ABHD12B, SACK1B, ARF5, GPR87, SERPINB5, RIN1, CARD14, ALDH3B2, OTUB1, COL17A1, ENSA, GAN, NIPAL4, PKP3, WNT3, IRF6, HR,
DSP, SDR9C7, KRT80, LGALS7, PARD6G, PSMG3, LINC00640, PGLYRP3, VANGL2, RHOV, MINK1, CD1A, KLK7, POF1B, SPTSSB, WDR47, THEM5, HS3ST6, GLTP, SBSN, BICD2, DEGS2, TP53AIP1, TET3, SDR42E1,
GATA3, EVPL, RGS12, GRIP1, SRD5A1, DSG1, KRT1, ACER1, DMKN, PGLYRP4, ADCK2, PLEKHN1, CDHR1, LAD1, MARK2, CAMSAP3, PITPNA, HOPX, TMEM79, ADGRF2P, BPIFC, LINC00511, MYCL, TMPRSS13, KREMEN2,
PLA2G4F, RAB38, AADACL2, EXPH5, TLCD3A, KLF5, LY6G6C, WFDC5, TGM5, ABCA12, DEGS1, KRTDAP, KRT10, CWH43, NKPD1, LRATD1, TMEM154, CLTB, CLEC2A, LYPD3, CD207, VPS26B, FAM110A, SACK1G, DGCR2,
IL20RA, LIPM, DSC1, SDC1, TCHP, EDDM13, TOP6BL, GJB4, MTMR1, YWHAZ, EPHB3, CDS1, DGKA, GSDMC, LIPK, PPP1R13L, RNF39, B3GNT4, POU3F1, ARSF, RNF227, SERPINA12, DAPL1, IGSF3, WIPF2,
TMEM45A, IL36R, ABI1, GRHL2, ACVR1B, ALOXE3, GM2A, PLA2G4E, LRP4, HNRNPA1P33, ALOX12B, ETV3, CYP4F22, WNT16, RARG, LINC02247, LINC01550, SOX15, AP1S1, CAMK1D, WNT4, CASP14, NIPAL1, PPFIA3, KLK11,
REEP4, SERPINB7, IQANK1, AHNAK2, KLK5, SULT2B1, CCDC137, RHBDL2, RCC2, CXADR, RAB27B, PIK3R2, GRHL1, UNC93A, KRT14, CCDC120, MIR205HG, SELENOI, ADORA2B, KRT77, NCCRP1, RDH13, CENPP, KATNB1, INAVA,
EFNA4, IL18, LY6D, CDX4, LINC01254, PNPLA1, HMGCR, IFFO2, GAL3ST4, ZNF273, PGAP2, IL36RN, LINC01805, CSTPP1, SLURP1, IRX4, COL7A1, ARAP2, ELMOD1, LGALSL, TSLIG3C, CBLC, SPTBN2, TOLLIP, RAB11A,
IGFL3, RAB25, BLMH, KLRF2, LINC02560, HES2, KLK8, ESRP1, ACAD9, KRT5, RALBP1, XKRX, PTK6, LAMTOR4, SERPINB12, CLDN1, PROM2, IPPK, KDM2B, LRSAM1, SMAD5-AS1, SLC27A4, PSAPL1, DYNLL1, GGT6,
ATP6V1C2, CRACDL, RASSF10, LRP4-AS1, FAABTP, HOXC13-AS, TNFRSF19, SGPL1, C2CD4D, SDR16C5, IL36B, CPA4, SEPTIN5, CALML5, SACK1H, KPLCE, IGFL2, DLX3, LAMB4, LYNX1, OSBPL2, LYPD6B, SYT8, EML2, SCEL

Transcription factor: BCL11A (BCL11 transcription factor A)
